Organism: Homo sapiens
Source: Probes & Drugs

Targets (5):
- RAB9A (RAB9A, member RAS oncogene family): biochemical pActivity 5.25
- NPC1 (NPC intracellular cholesterol transporter 1): biochemical pActivity 5.55
- ADORA1 (adenosine A1 receptor): biochemical pActivity 5.68; cellular pActivity 6.69
- ADORA2A (adenosine A2a receptor): biochemical pActivity 5.07
- ADORA3 (adenosine A3 receptor): cellular pActivity 7.51

Compound: CHEMBL241987
